Compounds and their targets, Probes & Drugs
Organism: Homo sapiens

PD129433: KDR (biochemical pActivity 8.3; cellular pActivity 8.58)
PD081347: KDR (biochemical pActivity 8.43; cellular pActivity 8.43)
L-21649: KDR (biochemical pActivity 8.46; cellular pActivity 8.14); FLT1 (inhibitor; cellular pActivity 7.75; drug target); FLT4 (inhibitor; cellular pActivity 7.75; drug target)
SIM010603: KDR (biochemical pActivity 8.52); KIT (biochemical pActivity 8.18); PDGFRB (biochemical pActivity 7.64)
AMG-Tie2-1: KDR (biochemical pActivity 8.52); YES1 (biochemical pActivity 7.86); TEK (biochemical pActivity 9.0; cellular pActivity 8.0)
F0372-0492: KDR (biochemical pActivity 8.54)
Takeda-6d: KDR (biochemical pActivity 8.55); BRAF (biochemical pActivity 8.25)
PD215817: KDR (biochemical pActivity 8.67); VHL (biochemical pActivity 8.67)
Flucofuron: KDR (biochemical pActivity 8.95)
PD084314: KDR (biochemical pActivity 9.0); MET (biochemical pActivity 5.85); LCK (biochemical pActivity 5.82)
PD083881: KDR (biochemical pActivity 9.1); CYP2D6 (biochemical pActivity 4.77); CYP3A4 (biochemical pActivity 5.7)
PD084175: KDR (biochemical pActivity 9.1); CYP3A4 (biochemical pActivity 4.89)
PD084396: KDR (biochemical pActivity 9.52)
KN-92: KDR (cellular pActivity 5.0)
VOACANGINE: KDR (cellular pActivity 5.0)
RET-IN-3: KDR (cellular pActivity 5.05); RET (biochemical pActivity 7.72; cellular pActivity 6.18)
PD216333: KDR (cellular pActivity 5.48)
PD216341: KDR (cellular pActivity 6.05); VHL (cellular pActivity 6.05)
PD216343: KDR (cellular pActivity 6.19); VHL (cellular pActivity 6.19)
PD084748: KDR (cellular pActivity 6.35); AURKA (cellular pActivity 6.41); FLT3 (cellular pActivity 7.54)
PD216331: KDR (cellular pActivity 6.48); VHL (cellular pActivity 6.48)
PD216357: KDR (cellular pActivity 6.49)
PD216335: KDR (cellular pActivity 6.55); VHL (cellular pActivity 6.55)
TPKI-73: KDR (cellular pActivity 6.64)
VEGFR-2-IN-39: KDR (cellular pActivity 6.68)
PD155425: KDR (cellular pActivity 6.68)
PD216339: KDR (cellular pActivity 6.68); VHL (cellular pActivity 6.68)
MPI-0441138: KDR (cellular pActivity 7.01); PDGFRB (cellular pActivity 7.12); EGFR (cellular pActivity 8.44)
PD155417: KDR (cellular pActivity 7.09)
PD080730: KDR (cellular pActivity 7.4)
PD140290: KDR (covalent)
PD140563: KDR (covalent)
PD140567: KDR (covalent)
PD140332: KDR (covalent; biochemical pActivity 5.62; cellular pActivity 7.51)
PD140287: KDR (covalent; biochemical pActivity 6.1)
PD140312: KDR (covalent; biochemical pActivity 6.24)
PD140565: KDR (covalent; biochemical pActivity 6.25; cellular pActivity 6.74)
PD140305: KDR (covalent; biochemical pActivity 6.28; cellular pActivity 6.32)
PD140320: KDR (covalent; biochemical pActivity 6.31)
PD140303: KDR (covalent; biochemical pActivity 6.36; cellular pActivity 7.6)
